Organism: Schizosaccharomyces pombe
Source: Gene Ontology annotations
Aspect: molecular function
Evidence codes: IBA biological aspect of ancestor; IMP mutant phenotype

Genes annotated directly (5):
- fnx1: enables, IMP PMID:18503766; IMP PMID:20388511
- fnx2: enables, IMP PMID:18503766
- avt5: enables, IMP PMID:20388511; IBA
- avt3: enables, IMP PMID:26083598
- cat1: enables, IMP PMID:18219492

GO term: L-lysine transmembrane transporter activity
Enables the transfer of L-lysine from one side of a membrane to the other. L-lysine is 2,6-diaminohexanoic acid.
Identifier: GO:0015189
Parent terms: is a basic amino acid transmembrane transporter activity; is a L-amino acid transmembrane transporter activity
